Organism: Mus musculus
Source: Enrichr library MGI Mammalian Phenotype Level 4 2024
Set type: genes associated with a phenotype
Resource: http://www.informatics.jax.org/

Genes (18):
- CCL13
- Ccr2 (C-C motif chemokine receptor 2)
- Cd163 (CD163 antigen)
- Cmklr1 (chemerin chemokine-like receptor 1)
- Cnn2 (calponin 2)
- Fcer2a (Fc receptor, IgE, low affinity II, alpha polypeptide)
- Glb1 (galactosidase, beta 1)
- Ifng (interferon gamma)
- Inpp5d (inositol polyphosphate-5-phosphatase D)
- Mdk (midkine)
- Mmp28 (matrix metallopeptidase 28 (epilysin))
- Mpz (myelin protein zero)
- Pon2 (paraoxonase 2)
- Cd36 (CD36 molecule)
- Spp1 (secreted phosphoprotein 1)
- Tax1bp1 (Tax1 (human T cell leukemia virus type I) binding protein 1)
- Tlr4 (toll-like receptor 4)
- Vdr (vitamin D (1,25-dihydroxyvitamin D3) receptor)

Gene set: Abnormal Macrophage Chemotaxis MP:0010760
